Organism: Drosophila melanogaster
Source: FlyBase gene groups

Members (4):
Lsp1beta, Lsp1alpha, Lsp2, Lsp1gamma

Gene group: Larval serum protein subunits (LSP)
Identifier: FBgg0001752
